# cellular response to zinc ion (GO:0071294)

Organism: Mus musculus
Source: miEAA, GO Annotations indirect mature

microRNAs (51):
- mmu-miR-380-3p
- mmu-miR-10a-3p
- mmu-miR-125b-5p
- mmu-miR-17-5p
- mmu-miR-5101
- mmu-miR-466n-3p
- mmu-miR-3087-3p
- mmu-miR-466p-3p
- mmu-miR-5114
- mmu-miR-466e-3p
- mmu-miR-466a-3p
- mmu-miR-1195
- mmu-miR-139-3p
- mmu-miR-297b-3p
- mmu-miR-466d-3p
- mmu-miR-10b-5p
- mmu-miR-340-5p
- mmu-miR-103-3p
- mmu-miR-669m-3p
- mmu-miR-1b-5p
- mmu-miR-3064-5p
- mmu-miR-107-3p
- mmu-miR-136-5p
- mmu-miR-129-1-3p
- mmu-miR-466b-3p
- mmu-miR-466o-3p
- mmu-miR-376c-3p
- mmu-miR-7b-5p
- mmu-miR-3085-3p
- mmu-miR-467g
- mmu-miR-3089-5p
- mmu-miR-541-5p
- mmu-miR-125a-5p
- mmu-miR-9-5p
- mmu-miR-466m-3p
- mmu-miR-452-3p
- mmu-miR-129-2-3p
- mmu-miR-10a-5p
- mmu-miR-1199-5p
- mmu-let-7b-5p
- mmu-miR-27a-5p
- mmu-miR-1906
- mmu-miR-669f-3p
- mmu-miR-134-5p
- mmu-miR-466f-3p
- mmu-miR-181a-5p
- mmu-miR-351-5p
- mmu-miR-30e-5p
- mmu-miR-7a-5p
- mmu-miR-466c-3p
- mmu-miR-677-5p
